Organism: Homo sapiens
Source: MSigDB 2026.2.Hs, GO biological process

Members (5):
- RBPJ (recombination signal binding protein for immunoglobulin kappa J region)
- PROX1 (prospero homeobox 1)
- SOX17 (SRY-box transcription factor 17)
- NOTCH1 (notch receptor 1)
- SOX18 (SRY-box transcription factor 18)

Gene set: GOBP_ENDOCARDIUM_MORPHOGENESIS
endocardium morphogenesis
Exact source: GO:0003160
